cellular response to laminar fluid shear stress
Macaca mulatta, Gene Ontology annotations

Any process that results in a change in state or activity of a cell (in terms of movement, secretion, enzyme production, gene expression, etc.) as a result of a laminar fluid shear stress stimulus. Laminar fluid flow is the force acting on an object in a system where the fluid is moving across a solid surface in parallel layers.

Identifier: GO:0071499
Parent terms: is a response to laminar fluid shear stress; is a cellular response to fluid shear stress
Child terms with annotated genes: vascular endothelial cell response to laminar fluid shear stress (9)
Aspect: biological process
Evidence codes: IEA electronic annotation

Genes annotated directly: involved in, IEA (4):
KLF2 KLF4 MAPK7 NFE2L2

Further genes annotated to more specific terms (9):
- ADCY5 (adenylate cyclase 5)
- ADCY4 (adenylate cyclase 4)
- ADCY9 (adenylate cyclase 9)
- ADCY6 (adenylate cyclase 6)
- ADCY1 (adenylate cyclase 1)
- ADCY2 (adenylate cyclase 2)
- ADCY3 (adenylate cyclase 3)
- ADCY8 (adenylate cyclase 8)
- ADCY7 (adenylate cyclase 7)
